Relations of Homo sapiens PDCD2L in curated interaction databases, through Pathway Commons

PDCD2L interacts with AAR2 (BioGRID) [PMID 28515276]; AHCYL2 (IntAct/BioGRID) [PMID 28514442, 33961781]; ARHGAP22 (IntAct/BioGRID) [PMID 28514442, 33961781]; ARIH1 (IntAct/BioGRID) [PMID 28514442, 33961781]; ASXL1 (BioGRID) [PMID 36180891]; BMX (IntAct/BioGRID) [PMID 28514442, 32707033, 33961781]; BRPF3 (BioGRID) [PMID 31753913]; BTRC (BioGRID) [PMID 36199071]; CCDC102B (IntAct/BioGRID) [PMID 28514442]; CCDC85A (BioGRID) [PMID 33961781]; CCNF (BioGRID) [PMID 36114006]; CD6 (BioGRID) [PMID 33961781]; CEP120 (IntAct/BioGRID) [PMID 26638075]; CFTR (IntAct) [PMID 29924966]; CIC (BioGRID) [PMID 29844126]; CLEC16A (BioGRID) [PMID 36538041]; CNTROB (IntAct/BioGRID) [PMID 26638075]; COA7 (BioGRID) [PMID 33961781]; COPS6 (IntAct/BioGRID) [PMID 21145461]; CUL3 (BioGRID) [PMID 35563538]; DISC1 (IntAct) [PMID 31413325]; DYRK2 (IntAct) [PMID 32707033]; EGLN3 (BioGRID) [PMID 26972000]; EIF1AD (BioGRID) [PMID 33961781]; EIF5A2 (BioGRID) [PMID 33961781].
PDCD2L interacts with FBXO38 (BioGRID) [PMID 30804394]; FEM1A (BioGRID) [PMID 33961781]; GPBP1L1 (IntAct/BioGRID) [PMID 28514442, 33961781]; GPR156 (IntAct/BioGRID) [PMID 28514442, 33961781]; GRAMD1B (IntAct/BioGRID) [PMID 28514442, 33961781]; ITGB1BP2 (IntAct/BioGRID) [PMID 25036637, 26186194, 28514442, 33961781]; KANK4 (IntAct/BioGRID) [PMID 28514442, 33961781]; KLHL10 (IntAct/BioGRID) [PMID 28514442, 33961781]; KLHL22 (BioGRID) [PMID 33961781]; LMBR1L (BioGRID) [PMID 31073040]; MAFB (BioGRID) [PMID 31822558]; NAA40 (BioGRID) [PMID 33916271]; NAP1L5 (IntAct/BioGRID) [PMID 26186194, 28514442, 33961781]; NCKIPSD (IntAct/BioGRID) [PMID 28514442, 33961781]; NEK7 (BioGRID) [PMID 33961781]; OGT (BioGRID) [PMID 32994395]; PAGE1 (BioGRID) [PMID 33961781]; PCBP3 (IntAct/BioGRID) [PMID 26186194, 28514442, 33961781]; PLEKHA4 (BioGRID) [PMID 31091453]; PRKAR1A (IntAct/BioGRID) [PMID 31980649]; PRKN (BioGRID) [PMID 35987950]; PRMT3 (IntAct/BioGRID) [PMID 26186194, 28514442, 33961781]; PRPH (BioGRID) [PMID 34079125]; RNF7 (BioGRID) [PMID 33961781]; RPS2 (IntAct/BioGRID) [PMID 26186194, 28514442, 33961781].
PDCD2L interacts with SHC1 (BioGRID) [PMID 33961781]; SLX4 (IntAct) [PMID 19596235]; SLX4IP (IntAct/BioGRID) [PMID 26186194, 28514442, 33961781]; SNX27 (BioGRID) [PMID 33961781, 34315543]; SPAG9 (BioGRID) [PMID 33961781]; SRP14 (BioGRID) [PMID 26186194]; TAX1BP1 (BioGRID) [PMID 33545068]; TULP3 (BioGRID) [PMID 33187986]; WEE2-AS1 (BioGRID) [PMID 36123327]; XPO1 (BioGRID) [PMID 26673895]; XXYLT1 (BioGRID) [PMID 33961781]; ZMYND8 (BioGRID) [PMID 31753913]; ZRANB1 (BioGRID) [PMID 33853758].